Set: ACP2
Species: Homo sapiens
Database: Enrichr library BioPlex 2017
Set type: proteins that physically interact with the named protein or belong to its complex
Resource: http://bioplex.hms.harvard.edu/

Genes (30):
S1PR2, ZFYVE27, ATP6V0E1, TRHR, LGALS3, P2RY12, TPCN2, TNF, S1PR1, ADGRG5, SGCD, ST8SIA3, LGALS9, STX12, IPPK, SGCA, CD93, VTI1B, LPAR1, LMAN2L, BTNL3, PDCD1, HTR2C, ATP6V0A2, SPRING1,
SPPL2B, LGALS8, SLC39A5, SLC7A1, ENTREP3
